# protein oxidation

Organism: Saccharomyces cerevisiae S288C
Source: Gene Ontology annotations
Aspect: biological process
Evidence codes: IMP mutant phenotype

The modification of a protein amino acid by oxidation.

Genes annotated directly (1):
- YBP1 (Ybp1p): involved in, IMP (has input HYR1; has input YAP1) PMID:28628095

Identifier: GO:0018158
Synonyms: protein amino acid oxidation
Parent terms: is a protein modification process
